GO term: mRNA (cytidine-5-)-methyltransferase activity
Species: Sus scrofa
Database: Gene Ontology annotations
Description: Catalysis of the reaction: a cytidine in mRNA + S-adenosyl-L-methionine = a 5-methylcytidine in mRNA + H+ + S-adenosyl-L-homocysteine.
Identifier: GO:0062152
Synonyms: mRNA (cytosine-5-)-methyltransferase activity
Parent terms: is a mRNA methyltransferase activity
Aspect: molecular function
Evidence codes: IBA biological aspect of ancestor; IEA electronic annotation

Genes annotated directly (3):
- NSUN2 (NOP2/Sun RNA methyltransferase 2): enables, IBA; IEA
- A0A5G2QJQ4: enables, IBA
- NSUN4 (NOP2/Sun RNA methyltransferase 4): enables, IBA; IEA
